Structure: AWA
Species: Caenorhabditis elegans
Database: WormBase anatomy annotations
Description: Neuron class of two ciliated neurons that are associated with the sheath cells of the amphid sensilla.
Identifier: WBbt:0005670
Parent terms: is a amphid neuron; is a odorsensory neuron
Child terms with annotated genes: AWAR (549); AWAL (687)
Further genes annotated only to more specific terms: 573

Genes expressed here (2):
- C12D5.4 (Activin_recp domain-containing protein): enriched, WBPaper00061340; WBPaper00061651
- droe-4 (dietary restriction over expressed): enriched, WBPaper00061340; WBPaper00061651

Genes expressed here: enriched, WBPaper00061340 (298):
acs-2, acs-4, air-2, arrd-1, aspm-1, atg-10, atz-1, B0222.1, B0281.5, bmk-1, bra-1, bub-1, C03C10.5, C03D6.9, C06E1.1, C08F1.10, C08F1.6, C08F8.15, C09G4.4, C24H12.1, C33E10.1, C36B1.14, C39B5.2, C40A11.4, C41D11.9,
C43D7.8, C50F4.6, C52A10.3, capg-2, cav-1, cdk-1, cdk-2, cdl-1, cdt-1, cec-8, ced-11, ced-8, ceh-37, ceh-43, ces-1, chaf-1, chk-1, cht-1, citk-2, cks-1, clc-24, clec-12, clec-196, clec-266, cnt-2,
col-111, cpf-1, crn-1, ctf-18, ctf-4, ctf-8, cutl-20, cya-1, cyb-1, cyb-3, cyd-1, cye-1, dgn-1, div-1, dmd-5, dsl-1, dsl-2, duxl-1, erh-2, F10C1.9, F14B6.3, F15A4.2, F21D9.11, F22E5.20, F26F4.8,
F29G9.1, F33E2.5, F33H2.3, F34D6.1, F36H5.13, F39F10.4, F44E5.5, F45C12.17, F45D11.5, F48E3.6, F49B2.9, F53H1.4, F55C9.14, F57G9.3, F58D2.3, fbxa-103, fbxb-1, fbxb-10, fbxb-100, fbxb-102, fbxb-104, fbxb-107, fbxb-108, fbxb-11, fbxb-15,
fbxb-18, fbxb-19, fbxb-25, fbxb-26, fbxb-35, fbxb-36, fbxb-37, fbxb-40, fbxb-41, fbxb-45, fbxb-51, fbxb-52, fbxb-54, fbxb-60, fbxb-62, fbxb-65, fbxb-66, fbxb-67, fbxb-7, fbxb-70, fbxb-71, fbxb-72, fbxb-75, fbxb-78, fbxb-8,
fbxb-88, fbxc-14, fbxc-18, fbxc-20, fbxc-25, fbxc-29, fbxc-36, fbxl-2, fbxl-5, fzy-1, gem-4, gfi-3, gmap-1, gmn-1, hasp-1, hcp-2, hcp-4, hcp-6, her-1, hil-2, hil-3, his-24, his-3, his-32, hlh-14,
hlh-16, hmg-1.1, hsp-16.41, ify-1, ins-2, inx-2, isw-1, jmjd-3.2, K01A6.5, K02B12.2, K03H1.7, K04G2.10, K07A1.15, K12H6.6, kbp-2, kle-2, knl-2, kvs-2, lbp-1, lelo-3, lelo-4, lig-1, lin-32, lin-35, lin-53,
lron-11, M01D1.12, M03B6.4, M163.8, mcm-2, mcm-3, mcm-4, mcm-5, mcm-6, mcm-7, mdf-2, mel-28, mis-12, mix-1, mom-5, ndc-80, ngn-1, nhr-67, nop-1, olrn-1, orc-1, orc-3, pcmd-1, pcn-1, pif-1,
pola-1, pold-2, pri-2, pup-2, R04A9.7, rba-1, rbm-3.1, rbm-3.2, rfc-3, rfc-4, rga-4, rgs-11, rif-1.1, rnr-1, rnr-2, rnst-2, rol-8, rpa-1, rpa-2, rsa-2, sas-5, sas-7, sdz-14, sdz-28, sdz-4,
sdz-5, set-1, sgo-1, skpt-1, skr-21, smc-4, smo-1, spdl-1, sptf-1, srt-28, srt-41, srt-42, srx-50, sto-1, sws-1, T02G6.5, T03F1.6, T04D1.2, T05D4.2, T19C3.5, T19H12.2, T24B8.3, T24C4.2, T25E12.6, T27A1.2,
T27F6.1, T27F6.10, T28C6.10, tim-1, tir-1, toe-2, tofu-6, top-2, tost-1, trr-1, trt-1, tyms-1, unc-39, unc-61, unc-84, vrk-1, W04A8.1, W04A8.3, W08F4.13, Y106G6H.16, Y116F11A.1, Y17G9B.11, Y17G9B.2, Y23H5A.2, Y27F2A.8,
Y37E3.30, Y41D4A.3, Y45G5AM.5, Y45G5AM.7, Y46G5A.8, Y47D3A.1, Y47G6A.31, Y51H7C.15, Y69A2AR.28, Y71F9AL.6, Y71F9AL.7, Y75B8A.18, Y82E9BR.1, Y82E9BR.17, Y94H6A.3, zeel-1, zen-4, zig-4, zip-7, zip-8, ZK930.6, ztf-11, zyg-9

Genes expressed here: enriched, WBPaper00061651 (120):
F15B9.8, nssp-29, str-261, flp-19, ins-24, mks-2, irg-2, srx-67, str-260, F47B8.2, aho-3, nlp-1, C30F8.3, Y41C4A.17, srx-56, dpsm-1, C15C7.4, hpo-38, eef-1G, unc-54, C49G7.10, nhr-277, gpc-1, C08G9.1, ZC443.4,
ags-3, arl-3, srx-68, srv-34, nssp-30, srbc-67, mps-1, fbxa-24, nssp-54, str-19, C06E4.3, F10D2.16, T27A10.2, D2063.1, nlp-2, rdl-1, srd-27, ZC334.13, W05H9.3, ins-29, fip-6, mcp-1, odr-10, rgs-2, melo-1,
T05H10.8, nssp-28, nlp-61, VM106R.1, srx-15, srd-28, srd-18, linc-7, oig-8, ins-28, C25E10.8, srt-7, str-12, ins-14, C34D1.4, Y38H6C.8, ins-32, nex-4, sra-4, C13G3.1, E02A10.3, ins-30, sre-4, ins-3, dyf-6,
unc-43, npr-45, Y73B6BL.27, F36G3.3, dep-1, nep-4, Y17D7B.10, nlp-3, C33B4.4, odr-3, B0432.1, ins-22, nssp-55, ins-26, daf-7, nssp-19, ins-18, W03G1.5, F02E11.7, nlp-47, nhr-216, nssp-49, ZK418.11, xbx-3, nhr-37,
B0294.1, ZC487.1, hot-5, erg-28, rpl-7A, wdr-54, nssp-56, str-145, cytb-5.2, nssp-85, C50C3.5, str-44, F11A5.15, B0457.6, nssp-24, C32D5.7, ins-9, C39B10.5, R13H4.5, F34H10.5
